Organism: Homo sapiens
Source: Harmonizome dataset ENCODE Transcription Factor Binding Site Profiles
Set type: transcription factor binding site profile
Association: gene-transcription factor binding site profile associations by binding of transcription factor near transcription start site of gene in cell line
Measurement: transcription factor DNA-binding by ChIP-seq

Genes (198):
ABCB8, ACAA1, ADAMTS6, ADPRS, AKT2, ANKFY1, ANKRD45, APOL1, APOL2, APOL6, ARL5B, ARRDC4, ATP13A1, AZI2, B2M, BAG1, BAK1, BATF2, BLZF1, BRCA2, BST2, BUB1, CARINH, CD274, CD33,
CD68, CDK17, CHMP5, CMPK2, CMTR1, CNP, CSF1, CUTA, CWF19L1, DCLRE1C, DCP1A, DDX3X, DDX60, DDX60L, DGKE, DGLUCY, DHX15, DHX58, DNAJA1, DTX3L, EARS2, ECE1, EHD4, EIF2AK2, ENY2,
EPSTI1, EXOSC9, FAM20B, FBXO36, FOXP1, GMPR, GNB4, GNG5, GTPBP2, HELZ2, HEMGN, HERC5, HERC6, HEXD, HIRA, HLA-E, IFI16, IFI27, IFI35, IFI44L, IFI6, IFIH1, IFIT1, IFIT2, IFIT3,
IFIT5, IFITM1, IFITM2, IFITM3, IRF1, IRF2, IRF7, IRF9, ISG15, ISG20, KCTD14, KLHL6, LAP3, LGALS3BP, LGALS9, LNPEP, LOC728743, MAD2L1BP, MAGOHB, MAK, MIR1205, MIR4529, MIR4738, MIR641, MOV10,
MT2A, MX1, MX2, MYD88, N4BP1, NADK, NAMPT, NAPA, NBN, NKAIN1, NME7, NMI, NUDCD1, OAS1, OAS2, OAS3, OASL, OGFOD3, OGFR, PARP10, PARP12, PARP14, PARP9, PGAM1, PHF11,
PI4K2B, PLSCR1, PML, PNPT1, PNRC2, POLR1B, POU3F2, PPP2R2A, PRKCE, PSMA3, RBBP6, RBCK1, RBM43, RFC2, RIGI, RSAD2, RTP4, SAMD9, SAMD9L, SAMHD1, SAP130, SCAMP1, SEMA4B, SHFL, SLFN12,
SLFN5, SMARCA5, SNORA67, SNORD12B, SNORD12C, SOCS1, SP100, SP110, SP140L, STARD5, STAT1, STAT2, STX16, STX16-NPEPL1, SYNGAP1, TDRD7, TENT5A, TMEM140, TMEM62, TMPO, TNFSF10, TOMM22, TOR1AIP1, TRIM14, TRIM21,
TRIM22, TRIM25, TRIM38, TRIM5, TRIM56, TRIP12, TXNIP, UBA7, UBE2L6, UBFD1, UNC93B1, UNK, USF1, USP18, WARS1, WBP4, WDR25, XAF1, XRN1, ZC3HAV1, ZFAS1, ZNF107, ZNFX1

Gene set: STAT2_K562_hg19_2
